# gap junction

Organism: Mus musculus
Source: miEAA, miRPathDB GO Cellular component mature

microRNAs (10):
mmu-miR-1843a-5p, mmu-miR-186-5p, mmu-miR-324-5p, mmu-miR-708-5p, mmu-miR-3076-5p, mmu-miR-3058-5p, mmu-miR-3109-3p, mmu-miR-153-3p, mmu-miR-5128, mmu-miR-28a-5p
